Midazolam
Homo sapiens, Harmonizome dataset DrugBank Drug Targets

Link: http://www.drugbank.ca/drugs/DB00683
Set type: drug
Association: protein-drug associations by manual literature curation
Measurement: association by literature curation

Genes (27):
ABCB1 CYP2B6 CYP2E1 CYP3A5 CYP3A7 CYP4B1 GABRA1 GABRA2 GABRA3 GABRA4 GABRA5 GABRA6 GABRB1 GABRB2 GABRB3 GABRD GABRE GABRG1 GABRG2 GABRG3 GABRP GABRQ GABRR1 GABRR2 GABRR3
SLC22A1 UGT1A4
